Organism: Candidozyma auris
Source: Gene Ontology annotations
Aspect: biological process
Evidence codes: IEA electronic annotation

Genes annotated directly: acts upstream of or within, IEA (5):
B9J08_005304, B9J08_001793, B9J08_000400, B9J08_002126, B9J08_004362

Further genes annotated to more specific terms (7):
B9J08_000978, B9J08_000373, B9J08_004221, B9J08_003347, B9J08_002123, B9J08_001925, B9J08_005484

GO term: protein N-linked glycosylation
A protein glycosylation process in which a carbohydrate or carbohydrate derivative unit is added to a protein via the N4 atom of an asparagine residue.
Identifier: GO:0006487
Synonyms: protein amino acid N-linked glycosylation
Parent terms: is a glycoprotein biosynthetic process
Child terms with annotated genes: dolichol-linked oligosaccharide biosynthetic process (8); N-glycan processing (1)
